Organism: Gallus gallus
Source: Gene Ontology annotations
Aspect: biological process
Evidence codes: IEA electronic annotation; IMP mutant phenotype

Genes annotated directly (2):
- NANOG (Nanog homeobox): involved in, IMP PMID:17827181
- Pou5f3 (POU domain class 5 transcription factor 3): involved in, IMP PMID:17827181

Genes annotated directly: involved in, IEA (4):
BCLAF3, PRDM14, DSG2, REST

GO term: positive regulation of stem cell population maintenance
Any process that activates or increases the frequency, rate or extent of stem cell population maintenance.
Identifier: GO:1902459
Synonyms: up regulation of stem cell maintenance; up-regulation of stem cell maintenance; upregulation of stem cell maintenance
Parent terms: is a positive regulation of developmental process; is a positive regulation of multicellular organismal process; is a regulation of stem cell population maintenance
Regulates: positively regulates stem cell population maintenance
